Gene set: GOBP_PHOSPHATIDYLETHANOLAMINE_BIOSYNTHETIC_PROCESS
Species: Mus musculus
Database: MSigDB 2026.2.Mm, GO biological process
Description: phosphatidylethanolamine biosynthetic process
Exact source: GO:0006646

Members (12):
Etnk1, Pisd, Selenoi, Kat5, Prkaa1, Chka, Alox15, Cept1, Etnk2, Prkaa2, Chkb, Pcyt2
